microRNA set: TBC1D9
Species: Homo sapiens
Database: miEAA, miRTarBase mature

microRNAs (10):
- hsa-miR-106b-5p
- hsa-miR-132-3p
- hsa-miR-27b-3p
- hsa-miR-495-3p
- hsa-miR-381-3p
- hsa-miR-27a-3p
- hsa-miR-1-3p
- hsa-miR-9-5p
- hsa-miR-106a-5p
- hsa-let-7g-5p
